Experiment (factor, cell type, genome): REST H1HESC HG19
Species: Homo sapiens
Database: ChEA3, ENCODE ChIP-seq library
Content: genes bound by the factor in one ENCODE ChIP-seq experiment

Putative targets (1563):
ABCB6, ABCC8, ABHD2, ABHD5, ABHD6, ABLIM2, ABTB3, ACAD8, ACAN, ACD, ACE, ACSL6, ACTA1, ACTL6B, ACTN3, ACTR5, ACVR1C, ACYP1, ADAM15, ADAMTS19, ADAP1, ADARB2-AS1, ADCYAP1, ADGRB3, ADGRV1,
ADO, ADORA1, ADPRS, AGAP2-AS1, AGO1, AGPAT4, AGPAT5, AGRP, AHNAK, AIF1L, AKAP12, AKT1, ALG12, ALG3, ALK, ALKBH6, ALPG, ALPP, AMACR, AMD1, AMER3, AMOTL2, ANK1, ANKHD1, ANKHD1-EIF4EBP3,
ANKRD13B, ANKRD20A2P, ANKRD20A3P, ANKRD20A4P, ANKRD29, ANKRD34C, ANKRD37, ANKS1B, ANKS3, ANP32E, ANXA5, ANXA6, AP1S2, AP3B2, APBB1, APC2, APLN, APLP2, APOB, AQP4-AS1, ARHGAP44, ARID3B, ARL4C, ARMC5, ARPC5L,
ARR3, ARRB1, ARRDC1, ARRDC3, ARSA, ARSG, ARVCF, ASB6, ASCL1, ASCL4, ASIC1, ASPHD1, ASPSCR1, ATAD3B, ATF4, ATF5, ATG2A, ATP1A1, ATP1A3, ATP6V0A1, ATP6V1B2, ATP6V1D, ATPSCKMT, AVPR1B, AZIN1,
B9D1, BABAM2, BARHL1, BATF2, BBC3, BBS7, BCDIN3D, BCKDHA, BDKRB2, BDNF, BEGAIN, BEND3, BET1L, BEX1, BEX2, BGN, BICDL1, BMF, BMPR2, BOLA2, BOLA2B, BPESC1, BPIFA4P, BRINP1, BRSK2,
BSN, BSN-DT, BSX, BTBD17, BTG1, C1QTNF3-AMACR, C2CD3, C2CD4A, C2CD4C, C5, CA10, CA14, CABP1, CACNA1B, CACNA2D1, CACNG2, CACNG3, CACNG4, CACNG7, CADM1, CADPS, CALB1, CALM1, CALM2, CAMK2N2,
CAMKV, CARMIL3, CARTPT, CASC15, CASD1, CASKIN2, CAVIN1, CBLB, CBLN1, CBLN4, CBX3, CBX5, CCDC107, CCDC25, CCDC59, CCDC6, CCDC92, CCK, CCNC, CCND1, CCNL1, CCT5, CDC42EP2, CDC5L, CDCA5,
CDH2, CDH22, CDK11A, CDK11B, CDK19, CDK5R1, CDK5R2, CDK5RAP1, CDKN2B, CELF3, CELF4, CELF6, CELSR3, CEMIP, CEMP1, CENPB, CEP350, CEP95, CER1, CES3, CES5A, CFAP52, CFAP65, CHAT, CHCHD4,
CHDH, CHEK1, CHGA, CHGB, CHKA, CHPF, CHRM4, CHRNA2, CHRNA4, CHRNB2, CIAO2A, CITED2, CIZ1, CKM, CKMT1A, CKMT1B, CKMT2, CKS2, CLDN4, CLDND1, CLEC10A, CLIC3, CLRN1, CLRN1-AS1, CLVS1,
CLVS2, CMAS, CNDP2, CNGA3, CNPY4, CNRIP1, CNTN2, CNTNAP2, CNTNAP5, COL11A1, COL1A2, COL23A1, COL5A2, COL5A3, COQ2, COQ6, CPLX1, CPLX2, CPLX3, CPNE4, CPNE8, CPNE9, CPZ, CRB2, CREG2,
CRELD2, CRH, CRIP2, CRMP1, CRTC1, CRY2, CRYBA2, CRYGB, CRYGD, CRYZL1, CSDC2, CSPG5, CST6, CTNNA2, CTPS1, CTXN2, CYB5R4, CYCS, CYP1B1, CYP26A1, CYP27C1, CYP2B6, CYP4F30P, CYP4F35P, DALRD3,
DAPK3, DARS1, DBI, DBX1, DCAF13, DDI1, DDX1, DDX25, DDX39B, DDX5, DEFA4, DENND1A, DGCR5, DGCR8, DHX38, DHX57, DIABLO, DIDO1, DIRAS1, DISP2, DISP3, DKK2, DKK3, DLGAP3, DLX5,
DNAJB11, DNER, DNM1, DNMT3A, DNTTIP2, DPH2, DPM1, DPP10, DPP3, DPP8, DPYSL2, DPYSL4, DRD2, DRD3, DSCAM, DUSP4, DUSP6, DUT, DVL3, DYNLL2, E2F8, EBPL, ECE2, ECSIT, EDEM1,
EEF1A1, EEF2, EFCAB7, EFNB1, EGFEM1P, EGR4, EIF2S1, EIF4A2, EIF4E2, EIF5A, ELAC1, ELAVL2, ELAVL3, ELF3, ELL3, ELMO3, ELOVL2, ELP2, EML2, EMP1, ENOPH1, ENOX1, ENPP1, EPAS1, EPC2,
EPHA10, EPHA4, ERH, ERVK13-1, ESCO2, ETNK1, ETS2, EXOSC1, EXOSC10, EXOSC3, EXOSC5, FAH, FAM13A, FAM161B, FAM225A, FAM225B, FAM226A, FAM226B, FAM234B, FAM24A, FAM74A1, FAM74A3, FAM74A4, FAM78B, FAM89A,
FASTK, FBLL1, FBRSL1, FBXL15, FBXL16, FBXL19-AS1, FCRLB, FDXR, FERD3L, FGD2, FGF11, FGF12, FGF18, FGF7P3, FGF7P6, FIBCD1, FIGN, FKBP10, FKTN, FMN2, FMO4, FNDC1, FOS, FOXI2, FOXJ3,
FOXN4, FREM3, FSTL4, FSTL5, FTL, FUS, GABARAPL2, GABBR2, GABPB1, GABPB1-IT1, GABRA1, GABRB3, GABRD, GABRG2, GAD1, GAD2, GADD45A, GAL3ST2, GALNT13, GALNT9, GAREM2, GAS5, GC, GCAT, GCM2,
GCOM1, GDAP1, GDAP1L1, GDF10, GDF5, GDF6, GEMIN8P4, GFI1B, GFM1, GGT3P, GGT8P, GH2, GHSR, GIPC1, GJA10, GJD2, GLIDR, GLIPR2, GLP1R, GLRA1, GLRA2, GLRA3, GLS2, GLTP, GMPPA,
GMPS, GNAO1, GNAT2, GNG4, GNPAT, GNPDA2, GOLGA2, GOLGA7B, GOT1, GP1BA, GPC5, GPHRA, GPHRB, GPIHBP1, GPN2, GPR135, GPR158, GPR20, GPR26, GPR3, GPR35, GPR6, GPR78, GPRC5A, GPRIN1,
GPS2, GRAMD1A, GRIA2, GRID1, GRIK2, GRIN1, GRIN2A, GRIN3A, GRM1, GRM2, GRM4, GRM5, GRN, GRPEL1, GRTP1, GSAP, GSX1, GUCA1A, GUCY1A2, GUCY2EP, GUSBP2, GUSBP3, H1-4, H2AC13, H2AC14,
H2AC15, H2AC17, H2AC18, H2AC19, H2AC20, H2AC21, H2AZ1, H2BC10, H2BC13, H2BC14, H2BC15, H2BC17, H2BC20P, H2BC21, H2BC5, H2BC6, H2BC9, H3-3A, H3-3B, H3C10, H3C14, H3C15, H3C7, H3C8, H3P6,
H4C11, H4C12, H4C14, H4C15, H4C16, H4C4, H4C5, H4C8, H4C9, HADHA, HADHB, HAUS7, HAUS8, HBA1, HBA2, HCFC1, HCN1, HCN2, HCN3, HDAC3, HDAC6, HDDC3, HEATR5A, HES1, HES2,
HES3, HEXIM1, HFM1, HHATL, HMGN2, HNF1A, HNRNPA1, HNRNPA1P10, HNRNPA2B1, HNRNPA3, HNRNPC, HNRNPD, HNRNPDL, HNRNPH3, HNRNPL, HOMEZ, HOOK1, HPCA, HPCAL4, HPS4, HRH3, HS3ST1, HS3ST2, HSBP1, HSP90AA1,
HSP90AB1, HSPA1L, HSPA6, HSPA7, HSPD1, HSPE1, HSPE1-MOB4, HTR1A, HTR5A, HTT, HTT-AS, ICE1, ID2, IDUA, IFIH1, IFIT1B, IGDCC4, IL10RB, IL11, IL17F, IL17RB, IL18BP, IL4I1, IL6, IL9,
INA, INHBB, INKA1, INO80D, INSM2, INSRR, INTS4P1, INTS4P2, IP6K1, IPO13, IQSEC3, IRF9, IRX3, IRX5, ISCU, ITGA3, ITGB3BP, ITIH1, ITPR3, ITSN1, JAK1, JAKMIP1, JAKMIP2, JKAMP, KCNB1,
KCNC1, KCNC2, KCNH4, KCNH6, KCNH7, KCNH8, KCNIP2, KCNJ6, KCNK12, KCNK3, KCNMA1, KCNS2, KCNV1, KCTD14, KDM6A, KIAA0319L, KIAA0753, KIF18B, KIFC3, KLC1, KLHL2, KLHL35, KLHL7, KLK7, KMT2A,
KNTC1, KPTN, KRABD1, KRR1, KRT10, KRT17, KRT33A, KRT71, KRT86, KRTAP4-5, KRTAP4-7, KRTAP4-9, KTI12, L1CAM, LAMB3, LAMP5, LAP3, LARGE2, LATS1, LBX2, LENG8, LETMD1, LGI4, LGR5, LHFPL4,
LHFPL5, LHX1, LHX3, LIMD2, LIN28A, LINC00207, LINC00240, LINC00273, LINC00485, LINC01138, LIPA, LIPG, LMNA, LMX1A, LOX, LPGAT1, LRCH1, LRFN2, LRIT2, LRP11, LRP12, LRP4, LRP6, LRRC14, LRRC24,
LRRC30, LRRK1, LRSAM1, LSR, LYPLA2, LYSMD1, MAD2L1, MADD, MAGEA5P, MAL2, MALAT1, MAN2C1, MANEAL, MAP1B, MAPK11, MAPK7, MAPK8IP1, MAPK8IP2, MARCHF11, MARCHF4, MAT2A, MATCAP1, MAX, MCEE, MED22,
MEF2D, MEFV, MEIG1, MEIS3P1, MESP2, MEX3B, MFSD11, MFSD12, MGA, MGAT2, MGAT5B, MICU1, MID1, MINDY1, MIR1179, MIR1224, MIR124-2, MIR124-3, MIR1253, MIR1257, MIR128-1, MIR1282, MIR1287, MIR129-2, MIR132,
MIR1323, MIR133B, MIR137, MIR138-1, MIR184, MIR191, MIR212, MIR219A2, MIR219B, MIR3131, MIR3153, MIR3175, MIR3178, MIR3180-1, MIR3180-2, MIR3180-3, MIR3180-4, MIR3180-5, MIR320A, MIR3615, MIR3616, MIR3648-1, MIR3675, MIR3912, MIR425,
MIR4266, MIR4516, MIR4523, MIR4647, MIR4651, MIR4658, MIR4803, MIR512-1, MIR512-2, MIR516B2, MIR526A2, MIR575, MIR636, MIR661, MIR663A, MIR663B, MIR7-3, MIR7-3HG, MIR9-1, MIR938, MITD1, MKI67, MMP11, MMP17, MMP24,
MOCS3, MORC3, MORN2, MOXD2P, MPHOSPH10, MPPED2, MRFAP1, MRPL30, MRPL45, MRPL57, MRPS10, MRPS2, MRS2, MST1, MST1P2, MT1DP, MT1IP, MTF2, MTHFD2, MTNR1B, MUL1, MX2, MYO1A, MYO1D, MYO7A,
MYO9B, MYRIP, MYT1, MYT1L, MYZAP, NAA38, NAA40, NABP1, NABP2, NALF2, NANOG, NAPRT, NAT14, NAT8B, NAT9, NBEA, NCDN, NDNF, NDUFA5, NDUFAF1, NDUFAF3, NEFH, NEFM, NELFA, NELFB,
NENF, NEUROD4, NFASC, NFATC2, NFE2L2, NHERF1, NIBAN1, NIF3L1, NIM1K, NKX1-2, NLRP6, NMBR, NME1, NME1-NME2, NMNAT2, NMS, NOA1, NOL3, NOTUM, NPAS4, NPC1, NPDC1, NPIPA1, NPM1, NPM2,
NPPA, NPPB, NPPC, NPTXR, NR2F1, NR6A1, NRBP1, NRIP1, NRSN1, NRXN1, NSD2, NSG2, NTN1, NTPCR, NTSR1, NTSR2, NUCLEOLIN, NUDT15, NUDT3, NUFIP2, NUP62, NUP62CL, NXF1, NXPH1, NYAP2,
OAS3, OGA, OGDHL, OLFM1, OLFM3, OMG, ONECUT2, OOEP, OPRM1, OPTC, OR10A4, OR1E1, OR1E2, OR1I1, OR2Z1, OR52W1, ORM1, ORM2, OS9, OSGIN2, OSTM1, OTOAP1, OTOP3, P2RX5, P2RX5-TAX1BP3,
P2RX6, P2RX7, P3H4, P4HA3, PABPC1L2A, PACRG, PADI4, PANK1, PANX3, PAPSS1, PAPSS2, PAQR4, PAQR9, PARD6A, PARG, PAX5, PAXBP1-AS1, PBLD, PBX3, PCDH8, PCDHA1, PCDHA10, PCDHA11, PCDHA12, PCDHA13,
PCDHA2, PCDHA3, PCDHA4, PCDHA5, PCDHA6, PCDHA7, PCDHA8, PCDHA9, PCDHGA1, PCDHGA10, PCDHGA12, PCDHGA2, PCDHGA3, PCDHGA4, PCDHGA5, PCDHGA6, PCIF1, PCLO, PCMT1, PCNA-AS1, PCSK1, PCSK1N, PCSK2, PCSK9, PDE1B,
PDE2A, PDE6D, PDGFA, PDGFRB, PDHB, PDIA5, PDZD2, PDZD8, PEAR1, PECR, PENK, PEX5L, PGAM2, PGK1, PHF12, PHF14, PHF21B, PHGDH, PHIP, PHYH, PHYHIPL, PI15, PI4K2A, PIGH, PIK3R5,
PIPOX, PIRT, PITX3, PJA2, PKD1, PKP2, PLA2G12B, PLA2G4C, PLBD2, PLD2, PLEC, PLEKHF1, PLEKHH3, PLPP3, PLPPR4, PMAIP1, PMS2P2, PNMA2, PODXL2, POLR2A, POLR2B, POLR2L, POLR3A, POLR3D, POR,
POU3F1, POU4F2, POU4F3, PPARGC1A, PPFIA3, PPIL3, PPM1E, PPM1L, PPM1N, PPME1, PPP4R3B, PPP6R1, PRDM11, PRDX5, PREP, PRG3, PRKCD, PRKN, PRLHR, PRMT8, PROM1, PRRT2, PRSS36, PRSS45P, PRSS50,
PRTG, PRUNE1, PRUNE2, PRXL2B, PSD, PSMB7, PSMC2, PSMG4, PTMA, PTPN18, PTPRN, PTPRN2, PTPRO, PTPRR, PTPRT, PTRH1, PUS3, PYY2, QSOX2, QTRT1, RAB11FIP4, RAB20, RAB28, RAB34, RAB37,
RAB39A, RAB3C, RAB41, RAB6A, RABGAP1, RABGGTB, RAI14, RAMP2, RAPGEFL1, RARRES2, RARS1, RASL11A, RASSF5, RAVER1, RBKS, RBM39, RBM45, RCC1, RECQL4, RELL2, REREP3, RESP18, REST, RFX4, RGL4,
RGS17, RGS7, RGS8, RHBDL3, RIC3, RIC8A, RIMKLA, RIMS1, RIMS2, RIPK2, RIPK4, RIPOR3, RMRP, RNASE7, RNF123, RNF13, RNF14, RNF19B, RNF213, RNF222, ROBO3, ROCK1, ROPN1L, RPH3A, RPL10A,
RPL12, RPL13, RPL17, RPL23A, RPL24, RPL26, RPL3, RPL31, RPL34, RPL35, RPL36, RPL36AL, RPL37A, RPL41, RPL5, RPL6, RPL7A, RPL7L1, RPL8, RPLP1, RPRM, RPRML, RPS10, RPS10-NUDT3, RPS2,
RPS3, RPS6, RPS6KA6, RPS7, RPS8, RSPH10B, RSPH10B2, RSRC2, RTEL1, RTEL1-TNFRSF6B, RTL8A, RTN2, RTN4R, RUNDC3A, RXFP3, RYR1, RYR2, S100A10, SACK1D, SAMD14, SAP30, SAP30L, SAP30L-AS1, SARM1, SART3,
SBF2, SCAMP5, SCAP, SCARA3, SCARF1, SCD, SCG2, SCG3, SCGN, SCHIP1, SCN1A, SCN2A, SCN3B, SCN8A, SCNM1, SCRIB, SCRN1, SCRT1, SCRT2, SCUBE1, SDHAF1, SEC11C, SEC14L5, SEC16A, SEMA6C,
SEPHS1, SERF2, SERPINA10, SERPINA3, SERPINC1, SEZ6, SEZ6L, SEZ6L2, SF1, SFTPA1, SFTPA2, SGMS1, SH2B2, SH3BP4, SHISAL1, SHISAL2B, SIRT7, SIX6, SKA3, SKOR1, SLC12A8, SLC15A4, SLC16A9, SLC17A6, SLC25A13,
SLC25A21, SLC25A32, SLC26A4, SLC2A4, SLC35B1, SLC35F1, SLC35F4, SLC35G2, SLC36A4, SLC37A2, SLC38A12, SLC38A2, SLC38A6, SLC39A3, SLC39A6, SLC39A9, SLC3A2, SLC43A1, SLC4A1, SLC5A1, SLC5A4, SLC5A5, SLC68A1, SLC6A5, SLC7A14,
SLC8A2, SLC9A1, SLC9A7P1, SLCO1C1, SLFNL1, SLITRK1, SLX1A, SLX1A-SULT1A3, SLX1B, SLX1B-SULT1A4, SMARCB1, SMC3, SMIM11, SMNDC1, SMPD3, SNAI1, SNAP25, SND1-IT1, SNHG1, SNHG12, SNHG3, SNHG5, SNHG9, SNORA16A, SNORA44,
SNORA61, SNORA64, SNORA71D, SNORA78, SNORD12C, SNORD15A, SNORD2, SNORD24, SNORD25, SNORD26, SNORD27, SNORD28, SNORD29, SNORD30, SNORD36B, SNORD42B, SNORD43, SNORD44, SNORD45A, SNORD45C, SNORD46, SNORD50A, SNORD50B, SNORD55, SNORD58A,
SNORD58B, SNORD60, SNORD68, SNORD74, SNORD75, SNORD76, SNORD77, SNORD88A, SNORD88B, SNRPB2, SNTG1, SNX1, SOD2, SORCS1, SOWAHD, SOX2, SPAG9, SPATA2, SPCS3, SPDL1, SPEN, SPINT3, SPIRE2, SRA1, SRPK1,
SRRD, SRRM3, SRRM4, SRSF2, SRSF3, SRSF6, SRSF7, SST, SSTR5, ST13P4, ST8SIA2, ST8SIA3, ST8SIA5, STAG3L3, STAT6, STBD1, STEAP1, STMN2, STMN3, STRADB, STX8, STXBP5L, SUV39H2, SV2B, SVOP,
SWI5, SYCP2, SYDE1, SYF2, SYN1, SYNDIG1L, SYNJ1, SYNPR, SYP, SYT13, SYT14, SYT4, SYT5, SYT6, TAAR5, TAF1, TAF15, TAF5, TAF6, TAGLN, TALDO1, TAOK1, TAOK3, TARDBP, TARS1,
TBC1D30, TBCCD1, TBX18, TCERG1, TCERG1L, TEF, TEX9, TFRC, TGM5, THYN1, TIGD1, TIGD3, TIMM44, TKT, TLCD3B, TMED2, TMEM121B, TMEM131L, TMEM145, TMEM151A, TMEM151B, TMEM169, TMEM179, TMEM181, TMEM183A,
TMEM183BP, TMEM187, TMEM196, TMEM198, TMEM229A, TMEM242, TMEM39A, TMEM43, TMEM61, TMEM74B, TMTC1, TNFAIP2, TNFRSF14, TNFRSF6B, TNIP2, TNKS, TNKS2, TNNI3, TNNT2, TNR, TNS2, TOB2, TOGARAM2, TOPORS, TP53,
TPH2, TPP2, TPSG1, TRA2B, TRAF7, TRAK2, TRIM35, TRIM4, TRIM67, TRIM9, TRMT112, TRMT5, TRMT61A, TRPC7, TRPV1, TSC1, TSEN54, TSPAN4, TSPOAP1, TTBK2, TTC16, TTC17, TTC39B, TTC9B, TTLL11,
TUBB2A, TUBB3, TUBGCP4, TUBGCP5, TUSC2, TUT1, TUT7, TXNDC15, TXNDC17, TXNL4B, UBE2D1, UBE2D4, UBE2M, UCN, ULK3, UNC13A, UNC13D, UNC5B, UNC80, UQCRC1, URGCP, USE1, USF1, USP30, USP51,
UVSSA, VAX2, VDR, VEZF1, VGF, VIL1, VIP, VPS4B, VRTN, VSIG10L, VSTM2A, VSTM2L, VSX1, VTI1A, VTRNA1-1, VTRNA1-2, VTRNA1-3, VWC2L, WASF2, WASH2P, WASH3P, WASH5P, WASH7P, WBP4, WDR1,
WDR17, WDR20, WDR35, WDR70, WDR74, WRAP53, WWP2, XKR4, XKR7, XPO1, XPR1, YIF1A, YPEL3, ZBTB10, ZBTB37, ZBTB4, ZBTB48, ZBTB5, ZC3H10, ZDHHC13, ZDHHC16, ZDHHC22, ZDHHC6, ZDHHC8BP, ZFAS1,
ZFP30, ZFPL1, ZG16B, ZMYM1, ZNF10, ZNF124, ZNF197, ZNF274, ZNF276, ZNF282, ZNF286A, ZNF286B, ZNF326, ZNF367, ZNF423, ZNF579, ZNF625, ZNF625-ZNF20, ZNF630, ZNF655, ZNF664, ZNF671, ZNF688, ZNF746, ZNF750,
ZNF767P, ZNF768, ZNF79, ZNF91, ZNF92, ZNFX1, ZNHIT3, ZSCAN29, ZSCAN4, ZSCAN5A, ZSWIM1, ZSWIM5, ZSWIM8
